Compound: Navitoclax
Species: Homo sapiens
Database: DSigDB
Evidence: ChEMBL activity

Targets (1):
- BCL2 (BCL2 apoptosis regulator)
